microRNA set: SNRK
Species: Homo sapiens
Database: miEAA, miRTarBase mature

microRNAs (36):
hsa-miR-6873-3p hsa-miR-4772-3p hsa-miR-4768-5p hsa-miR-4789-5p hsa-miR-944 hsa-miR-192-3p hsa-miR-7110-3p hsa-miR-4422 hsa-miR-362-3p hsa-miR-21-5p hsa-miR-1277-5p hsa-miR-4789-3p hsa-miR-154-5p hsa-miR-137-3p hsa-miR-6886-3p hsa-miR-3065-5p hsa-miR-517-5p hsa-miR-153-5p hsa-miR-5011-5p hsa-miR-6845-3p hsa-miR-1251-5p hsa-miR-3941 hsa-miR-6817-3p hsa-miR-8485 hsa-miR-340-5p
hsa-miR-938 hsa-miR-603 hsa-miR-365b-3p hsa-miR-190a-3p hsa-miR-193b-3p hsa-miR-128-3p hsa-miR-329-3p hsa-miR-6833-3p hsa-miR-6809-3p hsa-miR-942-5p hsa-miR-365a-3p
